plasminogen activation
Homo sapiens, miEAA, miRPathDB GO Biological process mature

microRNAs (3):
- hsa-miR-29a-3p
- hsa-miR-29b-3p
- hsa-miR-204-5p
